Set: PMC5613059 F1
Species: Homo sapiens
Database: Enrichr library PFOCR Pathways 2023
Study: PMC5613059
Set type: genes read from a pathway figure of a published paper
Resource: https://pfocr.wikipathways.org/

Genes (19):
AKT1, EGFR, EIF4E, EIF4EBP1, HRAS, MTOR, PDK1, PIK3CA, PIK3CB, PIK3CD, PIK3CG, PRKAA1, PRKAA2, PTEN, RHEB, RICTOR, STK11, TSC1, TSC2
